Set: MP:0008720 impaired neutrophil chemotaxis
Species: Mus musculus
Database: Enrichr library MGI Mammalian Phenotype 2017
Set type: genes associated with a phenotype

Genes (35):
Alox5 Capg Cd47 Csf3r Cxcr2 Dock2 Ffar2 Flot1 Fpr1 Git2 Gsn Il18 Il1r1 Mpp1 Lsp1 Ltb4r1 Mdk Myo1f Nckap1l Npr1 Pde4b Pde4d Pik3cg Pik3r5 Pla2g10
Prex1 Rac2 Rasgrp4 SERPINB1 Slc37a4 Smad3 Stat6 Tlr4 Tpsab1 Wdr1
